GO term: fucosidase activity
Species: Gallus gallus
Database: Gene Ontology annotations
Description: Catalysis of the hydrolysis of fucosyl compounds, substances containing a group derived from a cyclic form of fucose or a fucose derivative.
Identifier: GO:0015928
Parent terms: is a hydrolase activity, hydrolyzing O-glycosyl compounds
Child terms with annotated genes: alpha-L-fucosidase activity (2)
Aspect: molecular function
Evidence codes: IEA electronic annotation

Genes annotated directly (2):
- FUCA1 (alpha-L-fucosidase 1): enables, IEA
- FUCA2 (alpha-L-fucosidase 2): enables, IEA
